PENTACHLOROPHENOL
Homo sapiens, Harmonizome dataset DGIdb Drug Targets 2026

A chlorophenol that is phenol substituted by 5 chloro groups. (Chemical Entities of Biological Interest Ontology, CHEBI_17642)

Link: https://dgidb.org/results?searchType=drug&searchTerms=PENTACHLOROPHENOL
Set type: drug
Association: protein-drug associations by data aggregation and curation
Measurement: association by data aggregation

Genes (14):
RAPGEF4 AHR NR1H4 TSHR RORC PLK1 USP1 HPGD ALDH1A1 KDM4A TP53 GMNN VDR NFE2L2
